Organism: Homo sapiens
Source: MSigDB 2026.2.Hs, Human Phenotype Ontology

Members (18):
ACAN CCN6 CHST3 COL11A1 COL2A1 COL9A1 COL9A2 COL9A3 IARS2 LOXL3 MBTPS1 NMNAT1 RNU4ATAC RPL10 SLC13A1 SMARCAL1 TRAPPC2 TRPV4

Gene list: HP_SPONDYLOEPIPHYSEAL_DYSPLASIA
Spondyloepiphyseal dysplasia. A disorder of bone growth affecting the vertebrae and the ends of the long bones (epiphyses). [https://orcid.org/0000-0002-0736-9199]
Exact source: HP:0002655
